# regulation of neutrophil migration (GO:1902622)

Organism: Danio rerio
Source: FishEnrichr library GO Biological Process GeneRIF Predicted zscore
Set type: genes predicted for the term from their co-expression with genes already linked to it

Genes (60):
aicda arl6ip1 asic1a cap1 cd180 cebp1 cebpa csf3a cxcl11.8 cxcl8a cxcr4b cybb ddit3 elovl5 enpp1 fgf1a fgf23 gadd45aa gcgrb gdnfa gpr132b havcr1 hmox1a ifng1r il1b
il4 il6 inpp5d kdm7aa LOC100149700 ly86 lyn m17 mafba mboat4 mmp13a.1 mmp25b mmp9 mpeg1.1 mpx pmaip1 pth4 ptpn6 rac2 rgs2 scinlb scube1 selp slc7a7 spi1b
sting1 tfpi2 tlr5a tlr5b tnfa tnfb tnfrsf1a trpv1 tspan36 wasb
